vascular endothelial growth factor receptor binding
Gallus gallus, Gene Ontology annotations

Binding to a vascular endothelial growth factor receptor.

Identifier: GO:0005172
Synonyms: VEGF receptor binding; VEGFR binding
Parent terms: is a cytokine receptor binding; is a growth factor receptor binding
Child terms with annotated genes: vascular endothelial growth factor receptor 2 binding (5); vascular endothelial growth factor receptor 3 binding (1)
Aspect: molecular function
Evidence codes: IBA biological aspect of ancestor; IEA electronic annotation

Genes annotated directly (3):
- PGF (placental growth factor): enables, IBA
- VEGFA (vascular endothelial growth factor A): enables, IBA
- VEGFD (vascular endothelial growth factor D): enables, IEA

Further genes annotated to more specific terms (6):
CCDC88A CDH5 DAB2IP GREM1 ITGB3 VEGFC
